Organism: Sus scrofa
Source: Gene Ontology annotations
Aspect: biological process
Evidence codes: IMP mutant phenotype

Genes annotated directly (1):
- TRPV4 (transient receptor potential cation channel subfamily V member 4): involved in, IMP (occurs in epithelium of lens; happens during cellular hypotonic response) PMID:22492652

GO term: positive regulation of P-type sodium:potassium-exchanging transporter activity
Any process that activates or increases the frequency, rate or extent of sodium:potassium-exchanging ATPase activity.
Identifier: GO:1903408
Synonyms: positive regulation of (Na+ + K+)-activated ATPase activity; positive regulation of (Na+ + K+)-ATPase activity; positive regulation of ATP phosphohydrolase (Na+/K+-exchanging); positive regulation of Na(+)/K(+)-ATPase activity; positive regulation of Na(+)/K(+)-exchanging ATPase activity; positive regulation of Na+,K+-ATPase activity
Parent terms: is a positive regulation of ATP-dependent activity; is a regulation of P-type sodium:potassium-exchanging transporter activity; is a positive regulation of sodium ion transmembrane transporter activity
